Organism: Homo sapiens
Source: Enrichr library lncHUB lncRNA Co-Expression
Set type: genes whose expression correlates most with the named gene across public RNA-seq samples
Resource: https://amp.pharm.mssm.edu/lnchub/

Genes (100):
- ADAM20 (ADAM metallopeptidase domain 20)
- ALMS1 (ALMS1 centrosome and basal body associated protein)
- ANKRD12 (ankyrin repeat domain 12)
- ANKRD30A (ankyrin repeat domain 30A)
- ANKRD36 (ankyrin repeat domain 36)
- ANKRD36B (ankyrin repeat domain 36B)
- ASB14 (ankyrin repeat and SOCS box containing 14)
- ASH1L (ASH1 like histone lysine methyltransferase)
- BLTP1 (bridge-like lipid transfer protein family member 1)
- C20orf144 (chromosome 20 open reading frame 144)
- CCDC7 (coiled-coil domain containing 7)
- CDR1 (cerebellar degeneration related 1)
- CHD2 (chromodomain helicase DNA binding protein 2)
- CSKMT (citrate synthase lysine methyltransferase)
- CT62 (cancer/testis associated 62)
- DCDC1 (doublecortin domain containing 1)
- DDI2 (DDI proteasomal shuttling factor 2)
- DENND1B (DENN domain containing 1B)
- DNAAF11 (dynein axonemal assembly factor 11)
- DNAH14 (dynein axonemal heavy chain 14)
- DUX4 (double homeobox 4)
- EFCAB6 (EF-hand calcium binding domain 6)
- ELK4 (ETS transcription factor ELK4)
- GARIN6 (golgi associated RAB2 interactor family member 6)
- GOLGB1 (golgin B1)
- GREB1L (GREB1 like retinoic acid receptor coactivator)
- HMBOX1 (homeobox containing 1)
- KIAA0825 (KIAA0825)
- KIAA1328 (KIAA1328)
- KIF27 (kinesin family member 27)
- KMT2C (lysine methyltransferase 2C)
- MBD5 (methyl-CpG binding domain protein 5)
- NBPF10 (NBPF member 10)
- NBPF14 (NBPF member 14)
- NBPF19 (NBPF member 19)
- NBPF26 (NBPF member 26)
- NEK10 (NIMA related kinase 10)
- NOTCH2NLA (notch 2 N-terminal like A)
- NPY5R (neuropeptide Y receptor Y5)
- OCLM
- OR11H1 (olfactory receptor family 11 subfamily H member 1)
- OR11H12 (olfactory receptor family 11 subfamily H member 12)
- OR13G1 (olfactory receptor family 13 subfamily G member 1)
- OR14A2 (olfactory receptor family 14 subfamily A member 2)
- OR1L4 (olfactory receptor family 1 subfamily L member 4)
- OR1L6 (olfactory receptor family 1 subfamily L member 6)
- OR2A2 (olfactory receptor family 2 subfamily A member 2)
- OR4K15 (olfactory receptor family 4 subfamily K member 15)
- OR51A2 (olfactory receptor family 51 subfamily A member 2)
- OR51A4 (olfactory receptor family 51 subfamily A member 4)
- OR51A7 (olfactory receptor family 51 subfamily A member 7)
- OR51B6 (olfactory receptor family 51 subfamily B member 6)
- OR51C1 (olfactory receptor family 51 subfamily C member 1)
- OR51F1 (olfactory receptor family 51 subfamily F member 1)
- OR51F2 (olfactory receptor family 51 subfamily F member 2)
- OR51G1 (olfactory receptor family 51 subfamily G member 1)
- OR51G2 (olfactory receptor family 51 subfamily G member 2)
- OR51I2 (olfactory receptor family 51 subfamily I member 2)
- OR51L1 (olfactory receptor family 51 subfamily L member 1)
- OR51M1 (olfactory receptor family 51 subfamily M member 1)
- OR51S1 (olfactory receptor family 51 subfamily S member 1)
- OR51T1 (olfactory receptor family 51 subfamily T member 1)
- OR52B6 (olfactory receptor family 52 subfamily B member 6)
- PATJ (PATJ crumbs cell polarity complex component)
- PBOV1 (prostate and breast cancer overexpressed 1)
- PHC3 (polyhomeotic homolog 3)
- POTEC (POTE ankyrin domain family member C)
- POTED (POTE ankyrin domain family member D)
- POTEG (POTE ankyrin domain family member G)
- POTEH (POTE ankyrin domain family member H)
- POTEM (POTE ankyrin domain family member M)
- POU5F2 (POU domain class 5, transcription factor 2)
- PRSS48 (serine protease 48)
- SHPRH (SNF2 histone linker PHD RING helicase)
- SPATA12 (spermatogenesis associated 12)
- SPATA31G1 (SPATA31 subfamily G member 1)
- SPIN2A (spindlin family member 2A)
- STH (saitohin)
- TAS2R3 (taste 2 receptor member 3)
- TNRC6B (trinucleotide repeat containing adaptor 6B)
- TTC6 (tetratricopeptide repeat domain 6)
- UBN2 (ubinuclein 2)
- ULK4 (unc-51 like kinase 4)
- USF3 (upstream transcription factor family member 3)
- USP17L2 (ubiquitin specific peptidase 17 like family member 2)
- USP17L7 (ubiquitin specific peptidase 17 like family member 7)
- UTRN (utrophin)
- VPS13B (vacuolar protein sorting 13 homolog B)
- ZBED6 (zinc finger BED-type containing 6)
- ZBTB20 (zinc finger and BTB domain containing 20)
- ZBTB37 (zinc finger and BTB domain containing 37)
- ZC3H6 (zinc finger CCCH-type containing 6)
- ZNF236 (zinc finger protein 236)
- ZNF407 (zinc finger protein 407)
- ZNF417 (zinc finger protein 417)
- ZNF483 (zinc finger protein 483)
- ZNF587B (zinc finger protein 587B)
- ZNF717 (zinc finger protein 717)
- ZNF782 (zinc finger protein 782)
- ZNF814 (zinc finger protein 814)

Gene set: KCND3-AS1
